cellular response to arsenite(3-) (GO:1903841)
Rattus norvegicus, miEAA, GO Annotations indirect mature

microRNAs (2):
- rno-let-7a-5p
- rno-miR-18a-5p
